# Paneth cells, Ileum

Organism: Mus musculus
Source: singleCellBase
Tissue: Ileum

Markers, PMID 32814028 (1):
Mmp7

Papers: Paneth Cell-Derived Lysozyme Defines the Composition of Mucolytic Microbiota and the Inflammatory Tone of the Intestine
